Organism: Homo sapiens
Source: Harmonizome dataset HMDB Metabolites of Enzymes
Set type: metabolite
Association: protein-metabolite associations by manual literature curation
Measurement: association by literature curation

Genes (7):
- ALDOA (aldolase, fructose-bisphosphate A)
- ALDOB (aldolase, fructose-bisphosphate B)
- ALDOC (aldolase, fructose-bisphosphate C)
- TALDO1 (transaldolase 1)
- TKT (transketolase)
- TKTL1 (transketolase like 1)
- TKTL2 (transketolase like 2)

Set: D-Erythrose 4-phosphate
An erythrose phosphate that is D-erythrose carrying a phosphate group at position 4. It is an intermediate in the pentose phosphate pathway and Calvin cycle. (Chemical Entities of Biological Interest Ontology, CHEBI_48153)
Link: http://www.hmdb.ca/metabolites/HMDB01321
